Set: membrane repolarization
Species: Homo sapiens
Database: Harmonizome dataset GO Biological Process Annotations 2015
Description: The process in which ions are transported across a membrane such that the membrane potential changes in the repolarizing direction, toward the resting potential. For example, the repolarization during an action potential is in the direction from the positive membrane potential towards the negative resting potential. (Gene Ontology, GO_0086009)
Link: http://amigo.geneontology.org/amigo/term/GO:0086009
Set type: biological process

Genes (14):
ATP1A1, ATP1B1, ATP1B2, ATP1B3, KCNA5, KCND3, KCNE1, KCNE2, KCNE5, KCNH2, KCNIP2, KCNJ2, KCNQ1, YWHAE
